GO term: negative regulation of mitochondrial RNA catabolic process
Species: Canis lupus familiaris
Database: Gene Ontology annotations
Description: Any process that stops, prevents, or reduces the frequency, rate or extent of the chemical reactions and pathways involving catabolism in the mitochondrion of RNA transcribed from the mitochondrial genome.
Identifier: GO:0000961
Parent terms: is a regulation of mitochondrial RNA catabolic process; is a negative regulation of RNA catabolic process
Regulates: negatively regulates mitochondrial RNA catabolic process
Child terms with annotated genes: negative regulation of mitochondrial mRNA catabolic process (1)
Aspect: biological process
Evidence codes: IEA electronic annotation

Genes annotated directly (1):
- LRPPRC (leucine rich pentatricopeptide repeat containing): involved in, IEA
